Structure: myelencephalon lateral wall
Species: Mus musculus
Database: Alliance of Genome Resources curated wild-type expression
Identifier: EMAPA:17083
Parent terms: part of myelencephalon
Child terms with annotated genes: myelencephalon alar plate (4); myelencephalon basal plate (6); myelencephalon ventricular layer (8); myelencephalon marginal layer (2)
Aspect: anatomical structure

Genes expressed here (6):
- Id1 (inhibitor of DNA binding 1, HLH protein): (TS18, RNA in situ) PMID:8405673
- Pax2 (paired box 2): (TS19, RNA in situ) PMID:1977575; (TS18, immunohistochemistry) PMID:1457381
- Pax5 (paired box 5): (TS19, RNA in situ) PMID:1283313
- Phox2a (paired-like homeobox 2a): (TS19, immunohistochemistry) PMID:8922421
- Ptf1a (pancreas specific transcription factor, 1a): (TS19, RNA in situ) PMID:11318877
- Tfap2a (transcription factor AP-2, alpha): (TS19, RNA in situ) PMID:1989904

Further genes annotated to more specific terms (16):
- App (amyloid beta precursor protein)
- Ascl1 (achaete-scute family bHLH transcription factor 1)
- Fabp7 (fatty acid binding protein 7, brain)
- Frs3 (fibroblast growth factor receptor substrate 3)
- Gap43 (growth associated protein 43)
- Gli1 (GLI-Kruppel family member GLI1)
- Gli2 (GLI-Kruppel family member GLI2)
- Gli3 (GLI-Kruppel family member GLI3)
- Htr2c (5-hydroxytryptamine (serotonin) receptor 2C)
- Map2 (microtubule-associated protein 2)
- Mybl1 (Myb proto-oncogene like 1)
- Otx2 (orthodenticle homeobox 2)
- P2rx3 (purinergic receptor P2X, ligand-gated ion channel, 3)
- Pax3 (paired box 3)
- Pmp22 (peripheral myelin protein 22)
- Tfap2c (transcription factor AP-2, gamma)
